Organism: Homo sapiens
Source: MSigDB 2026.2.Hs, GO biological process

Members (19):
- IRS2 (insulin receptor substrate 2)
- RPS6KB1 (ribosomal protein S6 kinase B1)
- SLC27A4 (solute carrier family 27 member 4)
- ACSL5 (acyl-CoA synthetase long chain family member 5)
- THBS1 (thrombospondin 1)
- FABP3 (fatty acid binding protein 3)
- SLC27A2 (solute carrier family 27 member 2)
- SLC27A1 (solute carrier family 27 member 1)
- AKT1 (AKT serine/threonine kinase 1)
- SLC27A6 (solute carrier family 27 member 6)
- EPRS1 (glutamyl-prolyl-tRNA synthetase 1)
- SPX (spexin hormone)
- ACSL3 (acyl-CoA synthetase long chain family member 3)
- CD36 (CD36 molecule (CD36 blood group))
- SLC2A1 (solute carrier family 2 member 1)
- PLPPR4 (phospholipid phosphatase related 4)
- ACSL1 (acyl-CoA synthetase long chain family member 1)
- AKT2 (AKT serine/threonine kinase 2)
- SLC27A5 (solute carrier family 27 member 5)

Set: GOBP_LIPID_IMPORT_INTO_CELL
lipid import into cell
Exact source: GO:0140354
